# ZBTB1 (zinc finger and BTB domain containing 1)

Organism: Homo sapiens
Source: ChEA3 tissue library, muscle
Content: genes co-expressed with the factor in samples of this tissue

Co-expressed genes (300):
WASHC4, ZBTB41, TBK1, BIRC2, TUT7, ETAA1, PDS5A, DNAJB14, STXBP5, RO60, PPP4R2, UBA6, IQGAP1, BNIP2, EXOC1, SKIC3, ZNF654, CMTR2, NBN, UHRF2, ASCC3, PTAR1, CREB1, TOPORS, ARHGAP12,
LIN7C, COG3, POLK, SCARB2, TMF1, MOB1A, PTEN, BBX, TENT5A, SNX14, ZNF699, ADAM17, AL109923.1, ZDHHC20, HIF1A, RPS6KC1, SMARCAD1, STAM2, ATP5PBP1, TMOD3, SPART, UHMK1, PAFAH1B2, PDGFC, AQR,
STK17B, GTF2A1, RLIM, ROCK1, CSNK1G3, ANKIB1, APPBP2, FNDC3A, ZNF112, C1GALT1, SKIL, ANKRD28, ZNF845, IFT70A, ATP2B1, TNPO1, CSNK1G1, ACAP2, ADAM10, BROX, FHIP2A, AGGF1, PRPF40A, CEP120, SAR1A,
MAN1A2, ZNF451, ARHGEF28, RAB11FIP2, IFIT5, PIK3CA, TWIST1, EDEM3, CSNK1A1, SP3, PGGT1B, MAN2A1, MME, DYNC2H1, SMAD5, MIS18BP1, TRPM7, BBS10, TMX1, DSEL, MYF5, ATL3, TMEM260, ZMYM4, EPS8,
GOPC, FAM111A, ATF2, RBM27, CD109, GOLM2, ZNF322, TASOR, RP11-745A24.1, C3orf38, SMU1, ZNF148, SBNO1, DHX29, RP11-717K11.2, TMED7, KLHL11, DNAJB4, PALB2, SNAPC1, GNB4, ATM, EIF2AK2, TMTC3, SHLD2,
CFAP97, ZZZ3, TMEM123, SMC6, B2M, RECQL, GCC2, CEP162, WDR36, ZFP90, DNAJC3, PTPRG, SLC44A1, TENT4B, SLC38A2, ZBTB24, ELF1, TBL1XR1, NUFIP2, ZNF184, MAPK6, WAPL, EVC2, ADAMTS6, BAG5,
SLC2A13, SOCS4, SHOC2, ODR4, VMA21, ACBD3, DPP4, ERCC6L2, RAB3GAP2, EXOC5, PWWP2A, DNAJC13, ZNF12, POT1, SOAT1, RAB22A, PDZD8, SPOPL, LRRC58, ATP7A, SLC39A9, SLC35F5, HPS3, RP3-399J4.4, SLC5A3,
ZSCAN20, ZNF260, ATR, ZNF354C, PHACTR2, RNF6, SRBD1, BRCA2, ZNF841, ATP11B, VCPIP1, LHFPL2, REEP3, MFAP3, SACM1L, PTGFR, ZNF816, TCP11L1, ARFIP1, MIER3, CD2AP, ARID4B, NIN, MSANTD4, PARP4,
VPS4B, ALCAM, ZNF484, BLID, GDI2, RLF, MAP3K2, OTULIN, FOXN2, APBB2, SLC35D1, LCA5, SLC30A6, ZDHHC17, PSD3, CNOT8, WRN, FNDC3B, BCAT1, HERC4, TWF1, CNTLN, NUDCD1, AL022397.1, AHR,
TAOK1, ACSL3, GABPA, XRN1, SMC5, CHM, PARP8, TTC14, ARFGAP3, TRIM5, TGFBR1, STT3B, G3BP1, NBPF19, PHF3, DKK1, TBC1D12, NT5E, ZBTB35, MYO5A, R3HCC1L, TM9SF3, TTC3, SMIM18, ARHGAP18,
ADAM9, AK5, MOSMO, SLC30A7, DCAF17, IFI16, ITPRIPL2, BLZF1, AHI1, SPTLC1, ZMYM1, TLK2, KLHL9, AGPS, ARFGEF1, CANX, SAMD9L, PRKAA1, SEC22B, PIGN, ZNF229, RP11-113D6.10, CEP295, ARB2A, RP11-598P20.3,
RAB27B, AKAP10, GOLGB1, ZNF221, ZNF84, PTPN22, GLS, MDM2, TM9SF2, PARP14, ZBTB11, BCLAF1, RP11-210N13.1, LIN54, DUSP10, UGGT1, BBS7, CDC42BPA, MLH3, ITCH, SLK, RBAK, MTND1P9, KIF13B, H2BC4
